Gene set: tonic smooth muscle contraction
Species: Homo sapiens
Database: Harmonizome dataset GO Biological Process Annotations 2015
Description: A process in which force is generated within tonic smooth muscle tissue, resulting in a change in muscle geometry. Force generation involves a chemo-mechanical energy conversion step that is carried out by the actin/myosin complex activity, which generates force through ATP hydrolysis. In the tonic smooth muscle, the muscle contraction occurs without an ordered sarcomeric structure. Tonic smooth muscle contraction occurs as a sustained continuous contraction. (Gene Ontology, GO_0014820)
Link: http://amigo.geneontology.org/amigo/term/GO:0014820
Set type: biological process

Genes (9):
- AGT (angiotensinogen)
- BBS2 (Bardet-Biedl syndrome 2)
- EDN1 (endothelin 1)
- EDN2 (endothelin 2)
- EDN3 (endothelin 3)
- EDNRA (endothelin receptor type A)
- HTR2A (5-hydroxytryptamine receptor 2A)
- MKKS (MKKS centrosomal shuttling protein)
- MYLK (myosin light chain kinase)
